Organism: Homo sapiens
Source: Probes & Drugs

Targets (4):
- ARRB1 (arrestin beta 1): biochemical pActivity 8.44
- OPRD1 (opioid receptor delta 1): biochemical pActivity 9.14
- OPRK1 (opioid receptor kappa 1): biochemical pActivity 7.0
- OPRM1 (opioid receptor mu 1): biochemical pActivity 8.55

Compound: DADLE
